Organism: Mus musculus
Source: miEAA, GO Annotations indirect mature

microRNAs (3):
- mmu-miR-149-5p
- mmu-miR-136-5p
- mmu-miR-26a-5p

microRNA set: positive regulation of cell morphogenesis involved in differentiation (GO:0010770)
